# Tcf7l1 (transcription factor 7 like 1 (T cell specific, HMG box))

Organism: Mus musculus
Source: RegNetwork

Targets (25):
Birc5, Ccnd1, Ccnd2, Ccnd3, Crebbp, Ctbp1, Ctbp2, Ctnnb1, Ep300, Esr1, Fosl1, Id3, Jun, Jup, Mitf, Mmp7, Myc, Nlk, Ppard, Rpgrip1l, Ruvbl1, Smad4, Sox17, Sox2, Traf1
